Disease: chondrodysplasia Blomstrand type
Species: Mus musculus
Database: Alliance of Genome Resources disease annotations
Description: An osteochondrodysplasia that is characterized by rapid endochondral bone maturation, short limbs, dwarfism and prenatal lethality, has material basis in autosomal recessive inheritance of mutation in the PTH1R gene.
Identifier: DOID:0060387
Synonyms: Blomstrand lethal chondrodysplasia; Blomstrand lethal osteochondrodysplasia; Blomstrand osteochondrodysplasia; Blomstrand syndrome; BOCD; lethal congenital dwarfism with accelerated skeletal maturation
Parent terms: is a hereditary multiple exostoses; is a osteochondrodysplasia
Evidence codes: IEA electronic annotation

Associated genes (1):
- Pth1r (parathyroid hormone 1 receptor): implicated via orthology, IEA based on PTH1R (Hsa)
